# ZNF263 (zinc finger protein 263)

Organism: Homo sapiens
Source: ChEA3, ReMap ChIP-seq library
Content: genes near the strongest ChIP-seq peaks of the factor, merged over experiments

Putative targets (1454):
TBX1, MIR1286, CIRBP, MIDN, LINC00896, RPLP2, PIDD1, SNORA52, SLC25A22, PNPLA2, TRMT2A, CRACR2B, PANO1, RANBP1, MIR6816, ATP5F1D, SNORA77B, ZDHHC8, CIRBP-AS1, CD151, RNF208, CYSRT1, RNF224, SLC34A3, CBARP,
NOC2L, TMEM203, NDOR1, TPRN, KLHL17, WDR24, FAM174C, CCDC188, NOTCH1, NALT1, MIR4674, JMJD8, MIR4673, CPTP, INTS11, CEND1, FBXL16, PLEKHN1, TAS1R3, STUB1, AGPAT2, SSNA1, ANAPC2, POLR2L, SAMD11,
MIR6727, TSPAN4, ACAP3, PEX10, B3GALT6, SDF4, PUSL1, APC2, TUBB4B, C1QTNF12, RHBDL1, TMEM210, PLCH2, LRRC26, RPS15, FIBCD1, MIR3621, MICALL2, KCNH2, MIR6808, PIEZO1, MIR4722, LAMC3, NXPH4, GPSM1,
DIPK1B, LCN12, DNLZ, RHOT2, MIR126, C8G, EFNA2, GP1BB, MIR4761, FBXW5, METRN, NOS3, PERM1, DGAT1, C19orf25, PANK4, CIMIP2A, AGRN, MIR5189, LINC01451, SHMT2, MIR6726, HES5, FASTK, ZFPM1,
MIR6848, TMUB1, AGAP3, HES4, FASN, CBX8, ISG15, MIR661, EHBP1L1, RER1, FAM89B, MORN1, CTU2, GATD1, RNF166, GNAZ, CD7, MCRIP1, CDK5, SLC4A2, ZNRD2, ZNRD2-DT, EGFL7, DVL1, SNORA17A,
STPG3, SCRT1, RNF223, PPP1R27, SNHG7, PPM1F, FLNC-AS1, ATP6V1F, ANTKMT, CARD9, MILIP, MAFG, UBE2J2, ASIC3, PFKL, MIR1306, STPG3-AS1, LINC01786, MIR3618, SIRT7, DUS1L, SSPOP, LTBP3, LINC02692, SCNN1D,
TNFRSF4, FOXH1, MIR6787, AJM1, CCDC187, NELFB, LINC01977, KIFC2, PHPT1, PPP1R16A, ZFTRAF1, MIR4292, GPT, PCYT2, KCNK7, DBN1, MAMDC4, REXO1, SLC33A2, CACTIN, ABCA7, ARHGEF16, SEPTIN5, RNU6-1238P, DAZAP1,
QRFP, CDT1, ZNF467, TNFRSF14, ZNF862, SECTM1, TNFRSF14-AS1, LZTR1, HAGHL, PTGDS, CCDC78, FGFR3, TBC1D10C, RN7SL263P, REEP6, PCSK4, ARVCF, MIR210HG, MIR210, TANGO2, ARHGAP45, CFAP410, ATG9B, ABCB8, DGCR8,
NPDC1, PHRF1, STARD3, MIR657, MIR1228, PTRH1, MIR4669, CYBA, MIR3065, NPB, MIR6763, ENTPD2, MAP3K11, CNN2, GAMT, LAMA5, PCNX3, KLF16, THAP7-AS1, TONSL, SLC6A18, THAP7, RNU6-2, TMEM259, LMNTD2,
MRPL12, RFNG, RASSF7, SKI, UNC13D, UBAC1, GSC2, TIGD5, MIR6786, PYCR1, CSNK1G2-AS1, EEF1D, MIR4321, COXFA4L2, NHERF2, ZNF598, GPS1, NPW, SLC16A3, RAB36, AMH, RSPH14, RECQL4, LRRC14, PPP1R1B,
MEGF6, ISYNA1, LCNL1, ESS2, SNAI3, GZMM, IL17C, FUT7, RN7SL219P, MVD, TOR2A, SCARF2, FTCD-AS1, FTCD, SNAI3-AS1, CDC34, CSNK1G2, MIR1250, TNFRSF18, GPR153, RNU6-9, ARL16, MED16, RPS21, SLC25A10,
MAP3K6, LINC01311, HGS, OAZ1, JSRP1, LCN10, ABCA2, CXXC5-AS1, SURF1, SURF2, MIR4688, AIF1L, TTC16, PDLIM7, LINC02908, MXRA8, SAPCD2, TONSL-AS1, PLEKHJ1, WDR90, DCXR, BAIAP2, HSF1, BAIAP2-DT, MDK,
SLC25A1, MIR4726, CARNS1, NACC2, LCN2, BOP1, RAC3, SF3A2, CENPX, MLLT6, TMEM250, LRRC45, MIR6789, MIRLET7A3, MIR4284, APRT, MYADML2, MIR4763, MIRLET7B, NES, ALYREF, FAAP20, PTP4A3, WBP2, MIR1227,
LINC01970, LINC00316, MIR6893, E4F1, GRIN1, FAM78A, RRP1, ANAPC11, CLCF1, SNORD36C, MIR6722, MIR6813, PGP, SNORD36A, TPGS1, P2RX6, BSG, TCAP, NPTX1, BBLN, SURF4, SNORD36B, BRICD5, STKLD1, RXRA,
MIR4734, NAPRT, SYNGR3, EDF1, STX1A, ZMIZ1, TSC2, CSTB, SNORD24, NTHL1, ZMIZ1-AS1, DNASE1L2, GNB1L, RTL10, TCEA2, CXXC5, SOX18, LCN6, TSSK2, PRR35, PPP1R9B, DPM2, RGS19, UAP1L1, PLEC,
RPL7A, OPRL1, MED22, SLC6A19, SAMD14, PIP5KL1, LAMA5-AS1, PNMT, PIGQ, NHLRC4, BAIAP3, PEAK3, MIR4740, FCN3, CSNK1D, PABPN1L, TPRG1L, PAXX, SDF2L1, IGLJ5, RPUSD1, CHTF18, MIR130B, IGLJ6, GCGR,
MIR301B, TOR4A, SLC52A2, SSBP4, ENTPD8, AHDC1, HOXB3, HOXB6, MIR5093, GRIN3B, PYCR3, CHRM4, MIR671, IGLJ7, LINC00482, TRIP6, MIR6875, PPP1CA, CCDC116, PRR7-AS1, CISD3, PRCD, SNAPC4, MIR3619, IGLJ4,
FLNC, HES3, CATSPERQ, MSLNL, RTN4R, IGLC7, MIR185, YDJC, P4HB, SYTL1, TMEM105, GFER, NOXO1, GSE1, MIR7114, AIFM3, ST6GALNAC4, POLR2E, EME2, LHX3, MRPS34, CHPF2, BCR, LKAAEAR1, CBX4,
BAHCC1, TXNRD2, PRR7, NME3, ADAM15, ARF1, CLIC3, R3HDM4, SETD1A, SLC12A7, PPIL2, TNFRSF25, DCST1-AS1, LRRC24, VPS9D1-AS1, COMT, RNA5SP440, KISS1R, TBC1D24, LINGO3, HOXB8, GFOD3P, SQSTM1, IL11, MLST8,
NEUROD2, ACTG1, CCDC88B, SRRT, MGAT4B, MROH6, MIR7155, AATBC, GARIN5B, IGLC3, LINGO1-AS1, ZNF276, MIR3176, NTN3, PRDX5, TRMT112, NSMF, NOXA1, VPS9D1, PTGES2-DT, EXD3, PTGES2, SLC26A1, ARHGDIA, CBX2,
CIAO3, VPS28, GNG13, CCDC183-AS1, FSCN2, BCAN, DCST1, DCST2, MPG, HOXB5, RHBDF1, IGLJ3, CLCN2, POLR2H, EFNA4, JUNB, ARID3A, TACC3, ST6GALNAC6, MIR3186, MIR1229, TMEM129, SEC16A, RABL6, RHBDF2,
CDC42BPG, TMEM190, DGCR2, TMEM184A, RNA5SP296, C8orf82, C9orf163, GJC2, SGCA, ENG, COX6B2, MAN1B1-DT, CIC, MAFA-AS1, MCRIP2, NUBP2, CACTIN-AS1, MAN1B1, ORAI3, GALNS, COL18A1, IDUA, FIBP, METTL26, DGKQ,
SPATC1L, CCDC27, PMPCA, ENTR1, TRAPPC2L, MIR5684, TMEM52, CCDC85B, IBA57-DT, MIR4316, MIR662, CTSW, TBXA2R, IBA57, MIR4758, FGFRL1, RENBP, SLC38A10, IL40, SPATA2L, MIR4690, PRXL2B, HCN2, TRMT61A, SPDEF,
FES, RN7SL381P, GPX4, IGLC2, WDR86-AS1, EFNA3, MIR5587, FBXL6, MIR4745, CFD, TNNI3, KCNAB2, RAPGEF3, NPHP4, TSR3, GNPTG, MIR4672, DOK3, LINC00163, RNF126, RPS6KB2, TRIM41, MIR4638, ZNF469, PSD2-AS1,
COL18A1-AS2, TRPM2, CFAP157, NAA10, GNB2, RAB40C, ARHGAP4, IGLJ2, WDR86, LINC00165, ERF, WDR18, RN7SL265P, LTC4S, MKNK2, ASIC4, EFEMP2, MIR6742, SLC48A1, LCN8, CD164L2, ACTRT2, LRCOL1, AK1, PLPP7,
NOTUM, CALML6, SIPA1, UBE2I, AIRE, ITGB2, MIR199B, CASKIN1, LINC01547, SLX9, MIR3154, PRDX2, AURKAIP1, FBLN2, RALGDS, NDUFAF8, TEPSIN, HSP90AB1, MC1R, MAFK, OXLD1, TNNT1, MIR551A, QSOX2, HCFC1R1,
THOC6, LINC01624, MIR339, MIR6075, GIGYF1, PTBP1, MIR3620, SEMA4C, CCDC137, MADCAM1, OGFR, TMC6, MIR3187, WRAP73, MSLN, OGFR-AS1, TP73, PRR25, MIR6768, NRARP, MIR4647, TBL3, INF2, PEAR1, HTRA3,
HSD3B7, BICDL3P, PIP5K1C, RNU6-225P, DRC11L, IGLC1, TOP3B, GUK1, TRAF2, CKB, LINC01971, ABHD17A, SMIM5, CAPN15, VWA7, ITGB2-AS1, MIR33B, PSMG3-AS1, MRGBP, MIR6777, SAPCD1-AS1, MAN2A2, ICMT-DT, PTPN7, LINC00311,
LINC00235, FOSL1, SLC35B2, PDXK, NHERF1, TRIM47, LINC00322, TNFRSF6B, MIR3615, MIR5008, CRTC1, ICMT, FGF22, ANKRD13B, UFSP1, GPR20, TRIM7, TMC8, WFIKKN1, SLC12A9-AS1, MIR4479, CABLES2, MICOS13, NAT9, NDUFS7,
SLC17A7, DNAAF3, IGLJ1, POMT1, ZNF696, PSMG3, CEP131, SLC38A12, STAC2, GIT1, HSD11B1L, SAPCD1, CCDC57, MINCR, ALDH16A1, PPP1R14B, CLDN6, MFAP2, MIR4691, RNASEH2A, TMEM238, PIH1D1, TCIRG1, ANKRD39, MIR7113,
ANKRD23, GMPPA, MIR1909, HOXB9, COL18A1-AS1, SOCS3, MIR6815, MIR6881, PHYKPL, SPPL2B, LSM7, GAPDHS, CIZ1, PRKCZ, IQSEC1, NDUFS8, RPL28, PLCB3, ADGRB2, SCRIB, TUBB3, ECI1, TMEM147, BICDL2, MIR4635,
DNM1, HOXB4, TNFRSF12A, TMEM147-AS1, ESRRA, MIR10A, AKT1, TSPAN17, SMIM1, PSD, LINC01637, MIR937, FKBP2, LINC00963, DMPK, FBXL15, KMT5C, LINC02138, RMND5B, SLC25A25-AS1, DPP7, CCDC24, LINGO1-AS2, BTBD2, RPL19,
RPS6KB2-AS1, C10orf105, RN7SKP239, TEDC2, DDX41, MIR4254, CDH15, TEX19, FURIN, PLPPR3, FADS3, RNF151, ZBTB7B, ZBTB42, AZU1, NKPD1, PKP3, COL9A3, LINC00315, C1orf35, INPP5E, LINGO1, PSD2, TSSC4, LINC03040,
PRKCZ-AS1, RNU6-850P, LGALS3BP, NFKBIE, LRRC56, ELANE, SBSN, GFUS, GSK3A, IRF7, ADSS1, LRFN4, MIEN1, HRAS, GBX1, ZGPAT, PDE6G, ABHD11, HOXB-AS4, SLC34A1, MAFA, DMWD, SURF6, ASB10, LIN37,
SNORA78, LCN15, U2AF1L4, PSENEN, MIR7106, VEGFB, PGAP6, ARFRP1, SNHG9, DNAJC4, MIR324, PRRX2-AS1, RPS2, GRB7, DMTN, PUF60, ATP8B3, GABRD, POLRMT, FAM120B, ZBTB7A, SPSB3, LINC00304, IGLL5, PWWP2B,
CCDC183, DLG4, CATSPERZ, IGFLR1, ANO7, MIR4728, COL16A1, P2RX2, TRPT1, SSR4, IDH3G, ITGB7, RPS6KA4, RNU7-160P, TTYH3, NUDT22, CYB561, THPO, PIM3, CACNB1, PRTN3, PTPRCAP, MIR4492, MIR6821, NME4,
MIR6753, UNC5A, SETD1B, PVALEF, FAAP100, RARA-AS1, LINC01089, MIR6805, MIR3188, ERBB2, RHOF, JUND, MIR5571, LTBP4, SNORD62B, ADAT3, FBRSL1, UPK2, MIR4285, SLC2A6, SCAMP4, FAM131A, LMTK1, ACADVL, CLDN9,
ELN, MIR6746, SNORA64, TLCD1, N4BP3, TEAD3, SH2B2, STAC3, BCL9L, NEAT1, DGCR12, INSIG1, TCF20, IGFALS, NEK8, ACTL6B, ARL8A, LINC02139, RGS14, MIR4513, ATP6V0C, MIR6845, IER5L, CHRD, CRABP2,
GLI4, DBH-AS1, SNORA10, NTMT1, MIR429, MTA1, CYGB, RN7SL574P, HSPB6, MIR200A, PROSER3, ESPN, HES2, MIR1-1, CHD5, MIR200B, PICSAR, SNORD96A, SCX, TTLL10-AS1, RTEL1-TNFRSF6B, MIR6775, CILP2, TMEM151B, TMEM198,
COL6A1, ARAP1-AS1, NOC4L, CRMA, CHPF, DDX51, FNDC11, PRR19, SNORD4B, MIR1-1HG, NAT14, TTLL10, MEX3A, LMNA, SRMS, LFNG, SNORD42A, CFL1, MRPL55, RPL36, MIR4252, RTEL1, SLC67A1, SLC67A1-AS, STMN3,
OSBPL2, SNORD4A, C20orf204, NR1D1, SPHK2, RPL18, LPCAT1, SLBP, TMEM141, EHD1, ADAMTSL5, SLC39A4, B4GALNT4, EPHB4, KCNK4, MRPL28, CDKN1C, DNAJC30, YJEFN3, FHIP2B, SLC12A9, HCFC1-AS1, NRBP2, SSC5D, SACK1E,
MIR133A2, NPBWR2, DECR2, PDE2A, FLNA, FSTL3, MIR7112, SH3BP1, GPR146, SIX5, BUD23, TMEM150B, DVL2, SNORD95, BAD, MGAT3-AS1, MIR192, ANKRD13D, SNORD42B, B4GALT2, GARIN5A, SLC7A4, MIR194-2, EIF4E1B, SLC27A4,
ZNF628, EMC10, MYL3, CASKIN2, PCOLCE-AS1, LINC00659, SNCB, GINS2, PAFAH1B3, MIR7111, EMD, INTS1, TSEN54, DMBX1, PCOLCE, GNA11, GPR137, DGCR11, DLL4, LMAN2, FGF17, NUDT18, MVP, WNT11, TFR2,
MIR196A1, DEDD2, ZNF526, CACNA1G, SRPK3, MGAT3, SBNO2, SMAD7, CUEDC2, RPL23A, NFIC, CACNA1G-AS1, MIR194-2HG, LYL1, ASPSCR1, PGAP3, TNFRSF13C, PHF13, GRINA, RARG, C9orf50, MIR4632, MAP7D1, PTH1R, TRUB2,
MIR4281, ARL6IP4, ABCB9, MMP25, TRAPPC3, LINC01962, COQ4, ADAMTS13, SYNGR2, IGLV3-1, PAGR1, PDGFRB, PRDM16-DT, SYT5, NDUFB10, RAB34, TNRC18, MIR6847, PTK6, GPAA1, HRH3, GFY, PRDM16, EXOSC4, KLHL26,
KLHL21, MIR649, PSMB10, TALDO1, AVPR2, ACHE, PRICKLE3, UNC45A, IQCN, SDC3, CDK18, LRRC71, LRCH4, DM1-AS, WNT9A, RIN1, LINC01836, FAM131C, SLC29A1, OGFOD2, PTH2, MIR6855, HOXB7, CSK, MIR378I,
CTRL, SNORD62A, RNU6-236P, HCFC1, DRAXIN, CD52, FBXO24, NDUFV1, MAD2L2, UBXN11, NDUFV1-DT, EPHA2, NUDT14, EIF3I, LINC02481, TMEM234, RPL10A, HDAC10, MIR4420, VARS1, RN7SL750P, TRIP10, GPR108, TUBGCP6, TNFRSF1B,
KCNQ1-AS1, STK11, CCNL2, MIR7846, FOXC1, TBC1D17, MAPKAPK3, CISH, CFAP73, TMEM187, MOSPD3, PRRT2, MIR6791, LINC02247, ACE, ANKRD63, MED24, MIR124-3, KCNQ1DN, MATN1, MIR6750, NCOR2, RHPN1, CRIP1, PER1,
REXO4, HOXC-AS1, MIR4710, DCDC2B, PNKP, SPACDR, S100P, AKT1S1, MIR3132, C8orf58, PLCB2, SNHG16, RHPN1-AS1, PFN3, PTOV1-AS2, CANT1, ATP6V0B, CYC1, HIRIP3, POLD4, HOXC8, SH3BP2, HOXA10-AS, CORO1B, RPL29,
ADRM1, FPGS, DEAF1, MIR196B, LCAT, BEST2, CIMAP1D, TSLIG3C, PDXP, TLE5, GPR3, MIR4530, RN7SL155P, EXOC3, EXOC3-AS1, RN7SL657P, CHMP6, PLEKHG2, INO80E, SAP25, RPL3L, PLCB2-AS1, MSH5-SAPCD1, MAPK12, SPACA4,
ZFP36, MSH5, RNU6ATAC, RPL10, VAMP2, CLIC1, MIR4648, HNRNPAB, BTBD17, LMAN1L, VAV2, ISOC2, SNORD1C, MUS81, CACFD1, MRPL20, MAF1, SCYL1, TMEM63A, LINC02870, HOXA7, HOXC-AS2, GRK6, LINC01993, TLE2,
TRAF4, OSGIN1, NGFR, TJP3, INSRR, PDLIM2, LENEP, GALK1, CRIP2, UNC5B-AS1, RN7SL688P, HDDC3, ABHD14B, NCS1, CRLF1, MIR4489, ACY1, BRMS1, TMEM59L, TEDC1, C21orf58, PHF23, MBD3, SSU72, OVOL3,
C1orf167, PCNT, IQCC, EVA1B, ACBD4, FOXCUT, MYO1C, HOXC4, NUDT8, CELSR2, MIEF1, DBP, TEKTIP1, PLCD3, MIR6749, TRIM65, MATN1-AS1, RAB3IL1, YTHDF1, SLC6A9, LINC01342, HOXC9, EPS8L3, DDIT4-AS1, DBH,
HR, MIR4487, MIR3960, HOXA9, CARD19, LINC00528, FNDC10, RN7SL838P, MIR4749, THRA, CDK9, WDR97, ONECUT3, RACK1, SNORA70, DDX54, KHSRP, LLGL2, MIR146B, RITA1, RAB1B, CD248, ANO9, GNB1, SHARPIN,
LINC00205, FLT3LG, MYMK, SP6, PTDSS2, POFUT2, SLC9A3-AS1, PDK2, RN7SL752P, HOXA3, TRIM11, NDST1-AS1, NDST1, MYMX, C9orf78, GREP1, SIGIRR, SIVA1, CNIH2, TMEM80, CYP2W1, U2AF2, SLC44A4, DDIT4, B4GAT1,
KIF17, C3, SNORD1B, STRA6, MYBPC2, NOL4L, DMKN, DRC4, ADGRG3, SPRED3, NHSL3, NEU1, RNU6-859P, ARHGEF19, EPPK1, FBXL19-AS1, MIR3934, GGN, P2RX1, SYNJ2-IT1, HOXA6, PLP2, ARHGEF1, TSC22D4, C6orf47,
SLC39A13, F12, EPS8L2, TBCB, SNORD1A, DBNDD1, SH2D3C, FBXL19, JAG2, TMEM151A, CSNK2B, YIF1A, MIR4457, POP7, TTBK1, ARHGAP33, USP20, EDN2, BID, REEP4, CCDC33, AMDHD2, GPANK1, SPATA20, EXOC3L4,
RN7SL236P, MAZ, TAFAZZIN, ATP6V0E2, MIR196A2, ADAMTSL2, NKD2, P3H4, C6orf47-AS1, FKBP10, CENPM, SREBF1, PAX8-AS1, MDGA1, ARAP1-AS2, PTOV1-AS1, BLACE, CDX1, COL20A1, DNASE1L1, MIR612, KMT2B, UQCR11, RGL2, LINC01315,
GSDMD, TRPM5, LDLRAP1, ATP2B3
